negative regulation of interleukin-2-mediated signaling pathway
Homo sapiens, Gene Ontology annotations

Any process that stops, prevents or reduces the frequency, rate or extent of interleukin-2-mediated signaling pathway.

Identifier: GO:1902206
Synonyms: down regulation of IL-2-mediated signaling pathway; down regulation of interleukin-2-mediated signaling pathway; down regulation of interleukin-2-mediated signalling pathway; down-regulation of IL-2-mediated signaling pathway; down-regulation of interleukin-2-mediated signaling pathway; down-regulation of interleukin-2-mediated signalling pathway
Parent terms: is a negative regulation of cytokine-mediated signaling pathway; is a regulation of interleukin-2-mediated signaling pathway
Regulates: negatively regulates interleukin-2-mediated signaling pathway
Aspect: biological process
Evidence codes: IMP mutant phenotype

Genes annotated directly (1):
- PTPN2 (protein tyrosine phosphatase non-receptor type 2): involved in, IMP PMID:11909529
